Organism: Homo sapiens
Source: Rat Genome Database disease ontology annotations (part 3 of 3)
Evidence codes: IAGP association of genotype and phenotype; IDA direct assay; IEP expression pattern; IMP mutant phenotype

Genes annotated directly: IAGP from ClinVar, continued:
TBC1D2, TTYH2, TRPV6, LAMB1, TGFB1I1, SMYD2, RAB6A, IPO7, LTAP1, ADAMTS12, TRMT13, RPN2, BZW1, CEP126, C5orf22, ZNF287, DPP7, SLC38A5, SH3GL1, BAZ1A, AGPS, ITGA8, KIF21A, MICAL2, CPZ,
FREM2, DCAF1, GEMIN5, MPP7, SLC3A2, MAPK7, ELP2, MPND, ALPK1, MNAT1, FAM3C, TOM1L1, INKA1, TATDN3, GPBP1, SINHCAF, CLSTN1, DPM1, PABPC1, GGNBP2, NAA35, CELSR2, AUNIP, AKR1B15, EPB41L2,
ARB2A, INHBA-AS1, ABCD3, DNAJA3, NCOR2, PSD3, RET, SPATA13, SACK1E, TATDN2, LMTK3, XIAP, MED12, UIMC1, ALDH1B1, KHSRP, UBE2V2, SMARCC1, SF3A2, OCM, PIGP, VCP, ABTB2, PRDM11, CBX5,
RPS8, AAR2, CBFA2T2, NHS, PSMD9, TTLL9, CNTNAP3, PNPLA6, GNPTAB, OS9, COL26A1, GRK6, TARS2, PKD1L2, TRIM5, GPHN, ATP8B4, IGSF9B, CUL3, ERICH6B, CDK14, MIB2, PSTPIP2, FAM184B, STK33,
ABCC8, NPRL2, SYK, HOMER3, SYT1, MTMR7, MBP, SYCE1, KIF13A, KLHL12, RBM33, SCNN1A, LINC02982, ZNF619, DCDC2, VPS51, FAM53B, SDS, CBS, IRS2, NSMAF, ZC3H14, PABPC4, OTUB1, RUFY4,
C18orf54, COL22A1, CNBD1, IMPDH2, ZMYND11, TIMD4, AMD1, ZZEF1, EHMT2, AKR1C8, PPA1, GCNT1, MTOR, RAD23A, HFM1, MAP3K13, COL4A5, VWA3A, ABCC1, KRT34, CES5A, GFER, SELENOI, RAB5A, COL9A3,
CHMP4C, PID1, FGF8, CNPPD1, AGO3, SDK2, MCCC2, FBN3, NPEPPS, ZDHHC8, CRBN, CDKAL1, PPARGC1A, TRABD2A, PPP1R21, ITGA11, NCOA2, ZNF23, CRABP2, ZNF274, IL15, DNAJC21, SLC39A10, ALG9, HERC5,
CLDN10, NCK2, MCTP1, MAPKBP1, PPP2R3B, LLGL2, TMEM129, FRRS1L, DYNLRB1, ECSIT, HERC3, MIS12, CACHD1, DMC1, PSEN2, MTUS1, RPS7, PEX6, GABRG2, SLC12A7, PSMC4, RETREG1, GORASP1, USP45, CEP41,
ACBD6, ANO2, SPATA7, FCHSD2, NDST1, ABHD18, SERAC1, IFT38, ZNF687, TSPAN15, PNPT1, PHF14, P4HA1, THAP1, MACROD1, RPS25, LCP2, PFKFB2, EML4, CFAP70, VIT, ABL1, PLOD1, PCBP3, POLR3E,
HMCN1, CTSK, PPP1R13L, SCAMP5, ADCK5, ATP11B, PTPRE, ZBTB45, DDX19B, DDX49, GOLGA5, PON1, ASGR1, DNAJC3, CUX1, ZCCHC24, ENTREP1, BCAS3, TAF1A, LINC00174, GABRB3, C11orf68, RBBP5, GK5, TBCB,
CST3, WDFY2, RGPD2, CD46, CTU2, CDK16, ADAMTS2, C2CD2, AVPR1A, MRPL44, PDK1, TOM1, EIF2AK4, LRCOL1, CFAP100, JCHAIN, SPMIP10, HECTD3, ATRX, TES, CRNKL1, C2CD2L, DEPDC5, PIKFYVE, NUP43,
LILRB4, KCNAB2, LAG3, MMP7, ARAF, FAM120A, LPA, MTCH2, FAM3B, MED25, CLEC2B, NEK8, VAPA, C22orf31, HIP1R, MYRF, PXMP4, FGFR2, ARAP3, FBXO41, PLEKHA5, NUP160, GLMN, KITLG, IQCH,
SLC38A7, INTU, THOC5, FASTKD4, SLC35D1, SH3RF1, GNL1, TMEM54, TRIM54, FAM91A1, GCC2, FAM216A, FAM162B, PLEKHG6, FSIP1, FAM180A, CAPNS1, SIX4, TJAP1, ZMYND12, SIGLEC1, NUP58, ZNF512B, ANKRD26, PABIR3,
ROPN1B, VMO1, KCNIP1, LRRC73, ATP6V1C1, EYA2, MICA, TAGLN3, MGAT5, MALT1, ATG101, DTX3, C1orf141, MAP2K7, ADCK1, QSER1, TMPRSS15, DPH3, CSMD2, CRMP1, AASS, ULK2, RUVBL1, NUP62CL, ZNF143,
TMEM242, SIRAL2, RPL26, TLE2, LIMK2, TMED6, SPIDR, CGGBP1, TACO1, CEP170, TCF7, EXOC6B, EYA1, DAW1, RIC3, FOXI1, GUCY1B1, SLIT1, LINC00964, KLHL24, FAM131C, PLA2G4D, DCAF12, SLC6A6, CHMP6,
SNX25, SAPCD2, KSR2, CDC40, C14orf93, NOTCH2, CEP43, OPTN, LRRC43, GAREM1, RAD54L, OSBP, MMP28, MBTPS2, CD163, CEP72, EXT2, MAPK9, CA4, CRYBG3, SNHG28, SLC38A4, THUMPD3, CNOT6L, GNRHR,
USP15, NDUFA10, CTNNA3, RAC2, CCDC14, PRKG2, GMPS, SF3B2, GTF2F2, IL15RA, TOR3A, NEDD9, CIAO1, PSME4, NEFM, IL3RA, TRIM2, MRPL15, EFHC1, PEX5L, PHF19, HERC1, IMMP1L, TRAF4, MYOM2,
BCL11A, TRIOBP, PNKP, ERCC8, DPY30, NFIB, PRR12, PRXL2C, RPL41, JAG2, CMTM8, STK38L, NFIA, LINC00673, MAK, DGKK, NUP210L, PDE3B, DGKQ, RFNG, SLC44A3, MYPN, ESS2, GLT8D1, LGR6,
MUC22, ZNF473, XPO6, MAP4K5, SGCB, PATL1, IFITM1, DLL1, ARR3, HSPBP1, PFDN5, CD44, GTPBP2, XBP1, DOCK5, SSBP1, PIK3R4, KIFBP, TRAP1, DHX40, APEH, DCX, SNX29, GADD45G, PRUNE2,
CCN5, COX15, ARHGEF1, VIPR1, COL9A1, UCKL1, KIAA0319L, KLHL27, UBAP2L, CCNQ, PRMT2IP, PWP1, HSPB1, MAPK1, HOXA-AS3, TPP1, MUC6, DLG2, ZNF701, ARHGEF10L, ACLY, RILPL2, CACNA2D1, DPH1, DENND6A,
GRHL2, LINC00598, ASB8, AEBP2, EMID1, CDPF1, EXOC3L4, RNFT2, PDIA6, SIGLEC7, TMEM231, ZDHHC9, USP8, DACH1, SUPT3H, TSLIG1, MSANTD1, RHEBL1, UMODL1, RIT1, ARL3, ZNF704, CFAP61, CEP57L1, RASA2,
NOMO2, GARS1, B4GALNT4, PLXNA1, TRNAU1AP, MAU2, ACSF2, PARD3, MRPL46, RUNDC3A, DCST2, NINL, RAPGEF1, CLEC10A, HAUS5, INPPL1, GET4, PLCD3, CRIP1, CADPS, CREM, NCF4, HNRNPUL1, NCAPD3, TSPAN6,
TYMP, ACAD10, CTDSP2, PROSER3, CREBRF, SLC66A2, CCDC69, STIM2, PTCH1, MUC5B, ROGDI, CD101, DCTN2, STING1, NOVA2, OGFR, CAMKMT, SPATA21, LTBP4, SLC25A39, TOX4, GSDMA, ATG3, ZNF519, CLIP4,
DAGLB, HSD17B1, POLR3G, SERPINE2, ABI3BP, RBM28, NKIRAS1, RPL7A, ASAP2, ITGB8, FAM221A, LYAR, ZNF100, DLG3, MAP7, GLE1, FLT1, ZNF521, MRPS22, RYR1, C9orf85, PCID2, TM9SF3, UBE3A, MRPL20,
TTC14, HELZ2, CEP120, WWP2, CREB3, PMM1, EIF4EBP2, SPINK6, FBXL20, PLXNB1, MT1X, AQP1, DHX38, MCM5, NID1, BAG1, NBR1, WRAP73, WDR83, ADGRG2, ESYT2, LUZP2, EIF3G, CYTIP, ANO1,
APOL1, CLYBL, BTC, CDCA3, SEC24A, PKP4, KIAA0232, UBA1, TCHP, ANPEP, CSF2RA, TNS3, ACOT8, GDI1, LEO1, MASTL, PPME1, CCND1, UBA3, SGSM3, H6PD, MCM2, CLASP1, HADHB, SYBU,
TUBB2A, SLC29A4, IRAG1, ZNF707, IKZF1, PLEKHG4, WDR74, YIF1B, ZSWIM5, SRRM1, BAZ2B, CLMN, PLA2G4A, RAPGEF6, IGFBP4, TNK1, GADD45B, GNS, SPATA25, NMNAT3, TRPM8, ANKRD22, TBC1D30, PBX3, POLR2A,
LILRB2, MAP3K9, SLC25A25, ADIPOR2, CDH24, MTX1, ANAPC4, CGAS, PUF60, PHACTR2, ADAMTS16, TAF5L, FRMD8, UBXN2B, GSDMC, SLC38A12, CORO1C, PRDM2, RFX7, MOB2, RAD17, ALDH2, IDO1, SLC25A6, DLL4,
LOXL2, ARID4B, EIF1B, NTRK3, PDLIM7, OLA1, ZNF800, KLHL21, ZNF91, GREM1, TXNDC17, ABO, NME9, UBXN1, PTDSS1, RPL12, ECHS1, YWHAB, ATP5PB, ATG16L1, ABCC10, SRD5A3, TBC1D24, SPINT2, CKMT1A,
CCDC126, TRPC1, NEURL4, IRF9, H2AZ2, MYO1E, RBM20, ENTREP3, TOLLIP, AIG1, ZMYM5, POLB, ZNF92, TBCK, TOR2A, ZNF160, PRKD3, RNF10, LIPC, SMYD3, MED28, FURIN, TMEM141, RNF40, PSME3IP1,
XPO5, MIA2, CRK, PFKL, ZNF740, ANLN, CHPF2, DNAH17, SLIT3, CDC42, HGSNAT, PSPH, CEP112, STRN, PPM1N, CCDC124, PDXDC1, UPF3B, PITPNA, UTP18, C3orf62, TLCD3A, UCK2, ANXA7, TRIL,
MRPS9, VAPB, PPARA, NUP42, RNF31, MIMS2, OSTF1, ZNF594, NCBP1, RUBCN, LITAF, CEP70, C1QBP, HDAC5, CPO, SLC2A1-DT, SCAF1, ARL6IP1, SEC31A, TNRC6C, CEPT1, CREB3L4, EPHA2, CHLSN, OAS3,
NME3, LRRC41, SNX3, GRID2, ADCK2, ZYX, DHX35, XKR6, PIP5K1A, ZNF44, DCAF4, CHCHD6, BTBD1, RGN, RBX1, CLSTN3, BRD3, MAN2A1, SH2D1A, TPTE2, PAH, B4GAT1, DCC, TRABD2B, PCDH7,
TAF11, C10orf126, RCC1L, RAP1A, RPF1, ACY3, ARFGEF3, WAC, ATP5PF, SMC5, SPO11, ABTB3, LRRC34, NELFA, CCDC137, USP5, GHITM, VPS8, MRPL10, UTP20, PDCL3, PARP4, FCN1, COL19A1, MAP4K4,
RAP1GAP, STRADB, OCIAD1, YIPF3, DBP, FBXO38, ADAMTS1, RTCB, SLC5A11, BRD8, MATN2, TOMM34, SKAP1, SKI, ALLC, ABCB10, CPNE7, MDK, KDM6A, RARG, TRIP10, ZNF148, ITPR2, SLC2A4RG, MAPK8IP3,
AP3D1, ICAM5, DUSP22, PSMC3, PHB2, ACKR1, TMEM14B, CD5, CDH8, LY6G5C, PDHA1, SQOR, GPSM2, CELF3, PIGN, EIF4B, SGTB, ANKRD30B, GRM7, KIFC3, HES1, SCAMP1, TXNRD3, NUBP1, BCCIP,
UGDH, SEC16A, TRIM35, FUZ, CLK1, TAF4B, UNC79, LGALS3, KCNN3, SUPT6H, CSTF3, GAMT, TENT4B, HDAC7, TFIP11, REC8, OBI1, MARK1, GLIS1, ADGRB1, FGFR1, IGFL1, SAP130, EML5, GATA3,
MSLN, RPL9, PTOV1, SH3TC1, SYNE1, GOLGA1, CUL7, DDN, METTL2B, TMEM214, ITGAL, ARHGEF28, DUS1L, DIP2A, RSRC2, NET1, RGS22, SORBS1, PIGK, RNF224, FAM13A, RIPPLY3, TRIM37, METAP2, PREP,
ITGAX, IBA57, TMC2, AGO2, IKZF2, COL24A1, PROSER1, SHMT2, PLXNA3, HOXA1, PPFIBP1, KIAA0513, PTPRQ, AP4M1, AC068587.4, KIF22, SLC29A2, PRDM4, ARRDC3, MORC3, TBR1, ANGEL1, EPB41L3, ABCC5, SAT1,
ATP5MC3, ATP13A1, RAET1L, TEDC1, KCTD3, ADAM33, SDCBP, UBP1, MLXIP, TSPAN13, COL18A1, CAPN15, RPS3A, ZCCHC14, SELENBP1, DICER1, EPAS1, SLC5A10, DRICH1, CCDC38, SLC43A3, SLC37A1, FAM171A1, RNASET2, NFYC,
FAM240A, CATSPERT, KDM5B, DIAPH2, SCNN1D, RUNX1, MATK, PTGES3, ZNG1A, TRIM24, FBXW11, COMMD1, PPTC7, TMEM221, SBNO2, DNAH1, ABCD4, CDC45, MAPKAPK2, TSPAN18, KNOP1, GLOD4, CDK17, AGPAT5, USP30,
DRD3, PAX5, TFDP1, CBLC, WNT16, SPMIP6, CCNY, VPS39, ALYREF, CRIP2, TMBIM4, KRT71, LRRTM4, TNIK, ELAC2, ARHGDIA, FGD5, LAMB3, FBXO43, SFXN3, OTUD4, PXDN, LZTS2, EML3, ZNF276,
RAB40B, MYEF2, SSBP2, SLC47A2, VPS41, RNF170, EPOR, SERGEF, QTRT1, RDX, ANAPC1, FER1L5, N4BP2L2, SORL1, RGS7BP, AQP7, SDAD1, MEI1, ECHDC2, ARHGDIB, HNRNPDL, ATG13, WDR1, USP39, ARPC2,
PUM3, MTFMT, ADAT2, HNRNPR, IFI27, PFDN1, TMEM63B, MYO10, GPM6B, PRMT7, ARFGEF2, NGEF, SLC2A1, MFSD12, DZIP1L, PSMA5, STARD13, POLL, SMO, CARS2, SGTA, GDPD5, POLR3F, DPY19L1, OASL,
ZNF257, ZDHHC15, MYBBP1A, IL17REL, ESF1, NUDT2, MAGED2, TGM1, STXBP5-AS1, DTNB, SLC25A33, FCHSD1, CCNA2, DNASE1, TRIT1, EIF4H, MINAR1, PGAM1, FAM78A, CSNK1G3, THAP7-AS1, ZDHHC20, LRPPRC, RPGRIP1L, MRTFB,
LRRC27, THRA, SIRPB1, TACC2, ARHGEF25, CD99L2, SLC44A1, PIDD1, MEIS2, PKN1, IPO5, ALPK3, FAM193B, TTF2, TMEM269, NBEAL2, PCYOX1L, KCTD19, WDFY4, PCDH15, PCCB, MRPL1, ZFP3, MEIOB, NIPBL,
SMG8, MTMR8, PHF8, FLOT2, SELENOW, RFC5, CCNT2, RHOT1, TRIM28, YWHAZ, WDR47, SETD9, NETO2, FBXL6, HPRT1, RAB13, GUCY2F, ARMH3, CACNB2, VPS72, TOP3A, MAP3K8, MIER3, RPTOR, PRDM5,
ELP6, BTBD16, BRD10, AK9, CEP164, IQGAP1, ZCCHC8, ZNF304, TKTL1, SIPA1, ADAM9, GRM1, DENND2B, ST18, C4orf33, SS18, MERTK, CCDC22, SLC23A3, TF, AGPAT4, SLC4A2, NR4A2, THSD7B, MARCHF7,
CS, ZC3H3, TTC22, TMTC2, RUVBL2, TPK1, CMAS, AGK, BMP2K, RTN4, PIAS1, FBXW2, TM9SF2, KDM4C, RENBP, IBTK, CXXC1, APLP2, GNL2, CRCP, PTPRF, AMPD2, TMEM248, BRD4, FDFT1,
NAA30, HACL2, PATZ1, ANKRD13C, SPDYE5, AKAP8, N4BP1, CYTH3, SCAF4, IL18R1, CAPN1, CLEC2D, NPDC1, PGGHG, ZFX, FCGR3A, ASAH1, POLR1B, RIOK1, PGBD2, SPN, RUSC2, NAGPA, SUGT1, DLGAP2,
ARFGAP1, DBI, PRKAB1, EXOSC10, JOSD1, METAP1D, SENP7, SART1, APMAP, CBL, MKNK2, OFD1, TARBP1, PNP, GINS3, DIS3, INTS1, ACSS1, MAST2, ACAP2, ATP6V1E1, LHX5, ZNF620, PLAUR, FAM120C,
ABR, PIK3C3, IRX2, SLC37A4, USP19, SAP30L-AS1, DNM3, UBE2C, NUBPL, TTC7A, USP16, SLC16A4, DSN1, KDM6B, MYO5B, TREM2, CALCOCO1, ZFAND6, CCDC136, SLC36A1, COG2, DHRS4L2, KIF21B, MYO9B, ATP6V0D2,
ABHD17A, EVPL, KIAA1217, PLCL1, CACTIN, STK10, CEP131, SKOR2, SERP1, NCAPD2, SPEM2, ADPRH, KRABD5, WDR37, LINC02694, GALNT6, MUC4, METTL25, KHDC4, NOX1, FCN3, ORMDL2, EEF2KMT, HEATR5A, UBXN4,
MYO9A, NAP1L1, DAG1, SUPT16H, C8orf74, AAK1, DHX32, ZNF280D, HAUS1, MTHFSD, PLP2, ARSK, DIDO1, PCNX4, IFITM3, USP47, RPAP1, BCL11B, PLXNB2, STMN3, DSC3, ANAPC7, NF2, ARHGEF19, KIF26A,
SMURF2, DDX52, RTN2, NDUFV1, COMMD4, BICDL2, APPL1, FIG4, SALL3, DIS3L, PPP6R1, SMIM11, L3MBTL3, RNF144A, MYBPC1, GYG1, TTC38, SGK1, RMP64, XRRA1, PLCB1, PSME2, SLCO3A1, SRSF5, ZNF277,
SLC67A2, EXOSC4, SCAP, SGIP1, RING1, ZBTB10, PRR13, GRIN2C, BOC, ARHGEF7, CCDC66, RIPK3, NOM1, KCNAB3, SLC39A4, HAX1, KCNJ2, SORBS2, AFAP1L2, SCFD2, HOOK1, CXorf58, TLN1, PPP1R13B, PTPRK,
EPDR1, KRABD4, PGAP6, CDNF, TXNL4B, HGD, IGF2R, PHF20, ZNF568, TBCD, SEC13, ATP1A1, NOS1AP, GMIP, DGCR5, FEZ2, STK32B, VILL, DDX5, ZNF343, DNAI4, ANKRA2, COL5A3, LDHD, ANKRD17,
DCHS2, KRT32, SLC29A3, CNOT7, UCHL3, TNRC18, EPS8L1, GATAD2A, WSB1, LIN28A, B3GALNT1, ASPG, TIMELESS, TMEM216, BTBD9, ALG5, TLL1, RGL1, LSM4, SPRED1, EQTN, KDM3B, GLG1, HDAC4, ZNF557,
PGS1, GPR63, TNFRSF18, ALDH16A1, IGFBP5, SNX2, AKAP13, HCST, LFNG, SPRED2, ZNF780B, CUL2, MAN1A1, ZNF652, PLXNA2, SMARCAL1, USB1, PCLO, ZNF207, CCDC50, SUB1, ARFIP2, RAB11A, EGFLAM, ZMYND15,
CD320, APBB2, SCRIB, EVA1C, NDUFA9, TMEM120A, RO60, ZNF556, VWA5A, YES1, DGKH, TIAM2, RCOR3, SLC7A1, CEP250, ASCC2, RILP, KDR, ADGRF1, EMG1, SORT1, ATOSA, MMP14, YTHDC1, COQ6,
KIF7, KDM2A, STRN3, NDC80, ORC4, USP12, IFT57, FKBP5, SLC6A2, UROC1, CAPG, NCMAP, ITK, BUD31, NDUFB6, GSE1, TUBGCP2, ARHGEF11, AADAT, CCDC191, PLS1, AGAP3, DOCK4, ALPL, GPATCH2L,
ZHX2, GABBR1, SELENON, FNBP1L, HYDIN, TAPBPL, HELQ, NUMB, ENTR1, CEP104, ABCB5, CTIF, DCAF15, RAB2B, ZNF320, SPPL3, RSF1, CAGE1, TRAPPC6B, DENND4C, APOL6, VANGL2, FAM81B, VPS13C, ADD3,
RIMS1, KIF17, TEFM, LAMA3, PSMD5, UNK, WDR64, PCOLCE, SNAPC3, ZSCAN25, ITGB6, PHF13, ABCA2, COL14A1, CMYA5, SLC2A14, MYO15A, AMER3, SLC25A40, GALC, PCTP, KPNA6, MARCHF3, WDR72, TDG,
EVA1A, ASPSCR1, SERINC5, LRRC15, ADAMTS8, TARDBP, INTS4, CDK12, TBL2, HIRIP3, OSBPL5, MRPS15, SSH3, SOS2, MRO, STRN4, FNDC3B, TCP1, ALK, CERK, AUP1, ETS2, SCRN2, SIKE1, ERGIC1,
MAP3K15, BAHCC1, CLEC11A, PYGL, TARS1, PANK1, TBC1D2B, ARID3B, GCN1, HELZ, NOL3, HNRNPA3, ITGAV, ZNF726, MRS2, ATP11C, BTBD2, SNX30, GALR3, LPIN2, TAOK3, PCMT1, RERE, LYLDT1, PALD1,
NSD2, VAMP4, TCOF1, FAM234B, HEBP2, ATIC, DHX30, BCOR, ALDH1A1, MED27, TOP3B, CFAP251, USP48, LRRC47, STRC, PBK, USP28, CDC42BPB, LBP, EIF3A, PDE6C, FBXW10B, CPSF2, EFTUD2, RASSF7,
TTLL6, PTPRU, RTCA, TUT4, KLC4, ZRANB3, EVI5, ENTREP2, ERMP1, ULBP1, HEMK1, LRRC40, MTF1, NLE1, SLC25A10, AKNA, FBXW5, MINDY2, UBE3D, DHRS12, CCDC12, UBE2O, RBM45, USP7, WDR54,
ITPR3, IFTAP, GTF2H1, ARL1, PTK2B, CRACD, CAPN14, LINC02453, REC114, ANXA3, RBM5, SPIRE2, DPYS, ASB9, RRAGC, SEMA5A, SLC29A1, NDUFA8, RAPGEF5, CYB561D1, CEP350, CRYBG1, STAG3, THOP1, ATP6V1A,
ASIC3, TMEM65, RPL26L1, IRF4, TOR1AIP2, SGO1, PDE1A, PNPLA7, RALGDS, DTYMK, SF3B1, CCDC158, ZC3HAV1, CDC5L, ATP2C1, PTPRZ1, ZNF333, STK35, AQP4-AS1, SMARCE1, EEF2, PLPPR4, PTPN14, ATG10, SIDT2,
BICRAL, TMEM175, PARVA, PITRM1, MYH9, GRIK3, THG1L, DSTYK, LUC7L3, MLYCD, PTPN13, SELENOM, CYP4V2, RGPD3, C5orf63, UNC45A, SNX13, RPSA, AQP11, HAO1, NELL2, TMEM164, CACNA1C, ADGRE1, APTX,
PIM1, ZNF185, SNHG12, IQGAP3, RAB8B, CRHR2, TACR2, PRR34, FAM204A, CSF1R, IDI2-AS1, VIRMA, PDCD2, FBXO34, HCLS1, FHIP2B, ADGRA2, ZNF48, NPM1, RBM18, SLC26A8, TTC24, MCM4, NRBP2, SUSD2,
PPP1R14D, SCUBE1, DTNA, ODAD1, ITGAE, NUDC, PATJ, DDX6, TGFBI, LAPTM5, UBR7, TEX14, IL11RA, PTPRC, SEC23IP, CEP128, PAOX, RPRD2, ACP3, SLC9A9, LRIG3, TMEM126A, AGPAT2, MGAM, PIGU,
ATP13A3, SAMD3, UBE2D3, SPINK5, LOC150935, ATG4D, ARHGAP10, WDR19, TPX2, RSPH1, TRAF3, NHLRC3, TCERG1, RRM2, SLC4A1AP, RNF126, SGMS1, NPNT, PPP1R16B, EPHX2, CPLANE1, ARHGEF4, PLIN5, PRKCB, ARHGAP27,
DOCK7, OSBPL3, FZR1, ARFGAP3, PHC2, CSE1L, GPR153, DHRS13, LRIG1, FBXL7, NRP1, KMT2C, ANKS6, AIF1, OGFR-AS1, KLHDC4, NSMCE4A, MCM6, ARHGEF37, APAF1, GAS5, MARK3, TRAPPC12, CCDC17, CFAP74,
OTOG, ADAMTS20, CNTNAP1, IK, BNC1, EIF2B1, TULP2, CUL4B, FAM20B, RNF145, NMRK1, ARSG, LEMD2, MLLT3, TMEM25, GALK1, DSG1, PPP3CA, GDPD2, SLC25A30, STK4, TICRR, SNAPC1, BDH1, LYST,
VSIG2, XPNPEP1, CSNK1A1, MAPT, GABPB1, CHI3L2, IQSEC1, FBRS, TUT1, AHCYL2, SSBP4, ELOVL5, CHUK, SLC20A1, MRPS11, TCAIM, BIN1, OSM, BRD1, CEP135, ERF, CDH12, PCNP, VEZT, IPO9,
ADAM19, DCAKD, MRM2, BLNK, RNMT, SGCD, FSCN1, LRCH2, TXNRD1, PREX1, UBR3, GTF2I, RBL2, NUP88, RWDD2B, RPS18, CHST7, SPPL2A, RFC2, MTRR, NUP98, RPS20, XYLB, ARHGEF40, YIPF2,
ADAT1, FARSA, TBC1D16, TPMT, GPR107, ZNF777, SLC38A8, SLCO1C1, PLEKHB2, SYCP2, SMCHD1, PRKCSH, MAP1LC3C, MED13, FNTA, KRT72, CAPN13, LARP1, CTNNA1, C1orf116, SEC14L5, ENDOD1, DGKB, SH2D4B, SLC9A8,
PDXP, LAMA1, UBAC2, LIPK, FKBP11, BNIPL, EPHA7, UNC119, CRYZL1, ATP2A2, AMOT, PPP1CC, NFRKB, ASCC3, TRIM66, MKRN1, ZNF438, SLC25A1, COQ7, PRSS36, MAD2L1, ACAP1, C2CD5, ALS2, PRDM1,
WFDC8, NCS1, SYTL3, BNC2, MYO3A, NR4A1, DUSP15, RPS6KA1, PTPN1, LYZ, FAM182B, BUD23, GRM8, PNPLA2, MGAT4B, KCNQ3, DOCK1, STK39, SVIL, TENM4, FIBP, ZC3H7B, SLC4A7, CYP4F12, PLEKHA8,
FHIP1A, SLC41A3, UCP2, ING5, MCF2L2, CLPTM1, PMEPA1, PARP6, C9orf153, ZMAT3, SRP14-DT, GLI2, FOSB, ATP6V1B1, TMEM98, LIPH, ZNF714, VPS35L, TTYH1, NIPSNAP3A, GON4L, C6orf62, FAM227B, IFI30, CLU,
CSNK2A1, SAR1A, PHF2, SLC35D3, ABCA5, LHX6, SIK3, SLC16A11, HSPA1L, ARPC1A, CORO2A, RCC2, CRTC2, QRICH2, ATP9A, CCDC18, ELMO1, MST1R, KIF2C, GALNT10, CUTA, DHCR24, MUS81, MLLT6, PRKG1,
RPL4, XRCC6, SLC39A6, FAH, ENAH, DNASE1L2, DQX1, CYP4F3, PPRC1, MBTPS1, EHD4, SORBS3, TNPO1, STAU1, URB2, SSRP1, PTPRT, CASP2, MIR99AHG, ARMC2, ATG5, ABLIM1, RTTN, GFPT1, SMOC2,
IQGAP2, KRT39, PPP1R12A, HMG20B, STX10, MATN3, RPS21, RANBP17, ATG4C, TRAF2, BBS1, ATP2B4, RIPOR2, ZNF354A, CAMKK2, ZSCAN12, CLTA, MUC16, TRIM17, SAYSD1, FRG1, CD40LG, C16orf54, HOXD9, PNLDC1,
RANBP9, PADI3, BAIAP3, USP31, GTPBP1, CDYL, SART3, AHI1, SEPTIN6, DENND1C, USP40, MELTF, ERO1B, ZNF254, TSPAN11, TOX, ALDH1L1, MSL3, C21orf58, PASK, KRT19, TMEM131, IL17RD, NFIC, POLI,
VPS33B, TELO2, PPP2CA, SYT6, DMRT1, DCP1A, ITGB3BP, EIF1AD, ZNF317, PDGFC, LAIR1, PHKB, AP1G1, ARID1B, SRPRA, ADRM1, CHMP2B, NDUFAF3, RHOV, PCYOX1, RHOT2, PDLIM5, DUBR, ADGRV1, FRMD5,
MAP3K5, YLPM1, FAM219A, UBAP1, ZFC3H1, BRCC3, RBM6, RASSF8, NUP188, GPC6, LGI3, HIF1A, SKIC2, PBX2, NETO1, CARD14, GIT2, PTCHD4, LIN54, NCAM1, OXR1, MFSD8, GANC, LAMA4, DHX33,
ZBTB43, CCDC33, ADAP1, NDUFA1, KPNB1, LPP, TEF, PLXND1, INTS10, COPS2, BPIFB4, CDHR3, NAGA, SYT9, EVC, TTC32, CARD10, GBP1, DNAAF9, FANCL, ACBD5, IDE, LIPF, STK24, SCAI,
HTATIP2, GBP6, UGGT1, NRDC, DYNLT3, SCAF8, DLGAP3, RAB21, ATP10D, RFTN1, MMP25, ARL4A, GPR4, PEX14, LARS1, CTR9, ZYG11A, LINC00922, HNRNPLL, LCLAT1, CDK6, MAD1L1, C8orf34, NFASC, SEC24B,
LGI4, TBC1D32, C16orf46, EFHC2, TLX1NB, LTN1, MCM10, PRB3, ZNF227, SWI5, SCAMP2, DAAM1, MCM3, OGFOD3, ATPSCKMT, CNNM1, CD82, UBE2D2, ZYG11B, ABLIM2, IFRD2, MIPOL1, TNC, MEF2D, IPO11,
NAXE, SLC5A5, RAD51AP2, TMPRSS11D, SPATA6L, PPOX, SRFBP1, WDR59, AGTPBP1, SIRT6, TADA1, TAB3, GREB1, TAOK1, ABHD17B, GBA3, TMEM70, ZNF510, STAB1, ACACA, DENND2A, DMRTA2, UBAC1, CIZ1, SUGP2,
POC1A, PRPF19, ZNF541, UBN1, DDB1, SACK1H, PFKFB4, SCEL, ACP7, TMEM106C, XRN1, SMARCA2, TRPC4AP, KIF15, SUCLG1, VEGFB, PTBP2, ADAMTS14, ROR2, ZFP28, GGA2, ZNF768, TRIM52, ITGB1BP2, NIPSNAP1,
LPIN1, ZBTB37, SMTN, OTUD5, NEK7, SYNRG, PLK3, NBAS, LGR4, VPS26B, EWSR1, INTS6, ILF3, CDCA2, SGF29, TMEM273, CTSL, MRPL2, UNC13A, C1RL, HTT, MEIS1, ALDH3A1, KCNQ1DN, RPL37A,
MR1, RNF130, ARL8A, CMTM2, UBA7, STAC3, MTMR6, IGFBPL1, THSD7A, C2, AIFM3, FAM114A1, PLCE1, SLCO4A1, WBP4, PVR, ERLIN1, BTK, KDELR1, RBSN, TNNT2, KNDC1, BBS10, SEMA3G, RGL3,
IQCB1, DTX3L, CDH4, RALGAPA1, TG, RBM26, COMMD7, RUBCNL, ZRANB2, ARHGEF12, TENT2, RAB5C, MPP3, SYMPK, LINC00842, HPX, ELK1, EFR3A, AFF2, MAP4K2, PPP2CB, ORC5, ATXN2, GZMH, ZMAT1,
RWDD4, CDHR4, VWA3B, PHGR1, MRPL4, CD2AP, CATSPER2, RBM10, PCSK9, VSIG8, VPS50, MX1, IL20RA, SPEN, RPUSD4, TANGO6, HIP1, SLC38A2, TUFM, CPXM2, WDR5, RAB3IL1, NRAP, AURKC, RMDN3,
ABTB1, ZNF703, THUMPD2, HECW2, SSR3, HIVEP1, OSBPL9, GFRA1, KLF7, KDM5C, GOLPH3L, CEACAM20, ETNK1, OSBPL11, PPP1R12C, WDR6, SAMD4A, TRPM3, ATP10A, ZNF641, MXI1, TMTC3, POLR1A, ZC3H13, NUP37,
MTFR1L, DALRD3, CLK2, DDX1, PPID, CD109, INTS13, RASA3, KASH5, ACTR1B, AVL9, CARD8, EPHA1, HCFC1R1, SSB, LRRC31, PDIA2, ZNF555, GSDMD, URI1, SRP72, TOE1, IGFBP3, NECTIN3, CCT5,
CCDC146, KPNA3, TCF7L1, CCNO, TEX10, CCDC28A-AS1, ADAM32, GSK3A, NPHP3-AS1, SLC25A18, SH2B1, XXYLT1, GRK2, ARHGAP9, MVP, TXNDC16, PRPF38A, REN, ZNF500, LGMN, ZNF638, CTSC, WDFY3, DNAJB14, TBC1D12,
ARHGEF6, ZZZ3, MIER2, TPSB2, VAV3, RTRAF, SDC4, SANBR, C20orf96, ELP5, ERN1, GUCA1B, HOOK3, ROCK2, ZBTB17, C17orf75, ERCC1, RIN1, ADAD1, PHF20L1, NLRP3, BAZ2A, RNF144B, KIAA0586, RETREG2,
E4F1, ZNF518B, NAMPT, TMX4, APH1B, HCCS, UBE2R2, MKLN1, BLTP1, LHFPL6, TRIP12, ZFP37, TDRD5, TOGARAM2, EEA1, KCP, TEC, MAN2B1, GPS1, WDR97, GBP5, AMTN, FCGRT, E2F7, PHLDA3,
P3H4, SOAT1, RHBDL2, FHIP1B, BRME1, MDGA2, CDC16, PUSL1, PDE5A, BUB3, ATP23, ALKBH3, CACNG7, TEAD4, MINK1, CDH9, PHTF2, FAM120B, RBM26-AS1, PP2D1, SEC14L6, KIF23, CAD, TRMT1, CYP2J2,
AMT, PPP4R3B, RAC1, UAP1, ANKRD24, FECH, ADARB2, SYT10, SURF1, BOD1L1, DMBT1, DCUN1D3, KDM2B, LOC100652768, CFAP20, PPP4R1, BFAR, DNM2, KIRREL2, PRDM15, SCML4, CLPB, CTU1, ZNF738, XPR1,
MGME1, RTN4IP1, PIAS4, ADAMTSL5, GBP3, MRPL19, BRSK2, CPEB4, FASLG, STAB2, DBF4B, SLAIN2, NT5C, CD38, ZNF407, BANK1, PTGES, ANTXR1, QTRT2, CTTN, IREB2, TEX2, RNF17, ARHGAP29, FAM174B,
LZTS1, PELP1, YWHAH, ZC3H12A, BCL2L14, DDHD2, COQ10A, FXYD1, SCAF11, HHAT, ZNF479, IFT52, MED6, MYO1B, WRAP53, BLM, MTUS2, TBCE, SPTBN4, OSBPL7, TRPM7, ZMYM2, EDC3, DIO1, IL1RAPL1,
TPD52L2, DCLRE1C, NOL8, KRT86, ZMYM4, OSCP1, CCDC57, CAMKK1, ALG11, CADM4, CLUL1, ACAD9, SNRNP27, NUP214, LRCH3, MYNN, COX7A2L, PARVB, NFX1, ARMC3, USP42, SUOX, UBAP2, KANSL3, IL10RA,
C1orf159, TRMT61B, UQCRH, VPS26C, SRSF6, SWAP70, MTCL2, TBC1D5, RBM17, CHTF18, SEH1L, CSK, MSN, IL12RB1, UNC5B, WNT3A, NOTCH4, LYPLA2, ACSS2, FLYWCH1, TPSD1, ATG16L2, PHTF1, GDAP1L1, WWC3,
RHPN1, CC2D1B, APIP, PRKAR2A, ELL, ATF5, COP1, RYK, MON2, KRT17, GAPDH, TCFL5, DDX56, PMEL, SAFB2, ITGA2, XYLT1, VDAC1, MARCHF5, SLC38A6, CYP2A6, DISP1, SLC27A5, HSPA4, MICAL3,
MED21, MEGF8, EEF1D, TEX264, CCL17, TOMM70, DHODH, KLHL28, NEMF, TTC28-AS1, TMEM33, RNFT1, UBE2A, LARP4B, PPFIA3, AHR, LRCH1, ZNF362, TFDP2, CFAP57, UPF3A, METTL17, MYO7A, IP6K2, HMGN1,
PLCD1, ZNF142, ATP6V1B2, ACP1, PDRG1, HLA-DQB2, PLXDC1, SYAP1, RCAN2, MAN2C1, RRAGD, TCEA2, PSD, KIAA1549, NMUR1, NWD1, CIITA, FBXW9, UCHL5, GSTM4, POU2F2, PRICKLE1, CELSR1, FGGY, KIAA1755,
LTBP1, ZFP64, MTHFD2, HOXB7, LYPD5, KLK10, EXT1, AIF1L, WDR7, TYW1B, CEP170B, SLC25A46, CDO1, RGS4, SUPT20H, RAPGEFL1, PTMA, LATS2, CCDC88B, DMKN, TBL3, CES2, ZWINT, APP, IFT43,
GAREM2, SBF1, TUBG2, CEACAM19, TARBP2, ZNF493, POLR2B, ZCWPW1, SLAMF8, MAP2, MEP1A, COPZ1, DIS3L2, KIF5B, GBF1, TMC6, IKZF5, PER3, BTBD17, UNC45B, PLCXD3, RBM25, SHCBP1, ATXN2L, UGT2A3,
P4HB, DSC2, WASHC1, KLRB1, TTC9, ANKAR, RNF220, SPTB, ARRDC1, ICE1, SNX4, ARHGAP32, MCM3AP, CAV3, ERICH1, SRPK1, TBC1D8, HELT, DCUN1D1, ENO3, NXN, NLRC5, LETMD1, TRPS1, NT5C2,
HSPG2, RBM39, ETFBKMT, ZNF324, EZH2, HSPA12A, LPCAT2, GTF3C5, BHMT, FLOT1, CECR2, HNRNPU, ANKRD12, EME1, RHBDF1, RGS11, WASHC4, CERS4, PLEKHG3, CD207, RPS6KB1, CYB561, CYRIB, REEP6, ZNF606,
SASH3, DYNLT5, NAPEPLD, ADAM8, DLGAP4, PMS1, LTBP3, FAM117B, IQANK1, LUC7L, CUL4A, SLC30A6, NLN, HLA-C, SCTR, ATP1B3, PLBD2, GLI4, ITM2B, CDK18, ATP6V0E2, SLC7A6, SNX24, CDKN2C, CCDC150,
NAA60, SULF1, CEMIP2, NCOA4, UBE2E1, PEA15, MAZ, DET1, PLD2, LRRC8E, RIC1, ADHFE1, ZBP1, GABRB2, PDZD4, UBE2S, OTUD3, MOGS, DIP2B, SCAPER, RPA2, ALCAM, RBMX2, SLC44A2, OBSCN,
KDELR3, C6orf118, ARHGAP23, HLA-A, EIF4G2, WDR70, GRIK2, FLT4, SACK1A, RALGAPB, PDCD5, CNST, ANKLE2, PSPC1, WDHD1, LDLRAP1, MIOS, VPS37A, EIF1, DNAJC4, BANP, PGA5, RPS24, ABHD5, ATR,
MBOAT7, COX7A1, NFAM1, DHX36, ATAD3A, DDX23, SORCS2, CDC6, PSMD2, POLR2K, ALOX15, IFT140, BRAT1, TBC1D15, SPTBN1, DPF1, LIMA1, TRPV1, ACVR2A, IAH1, ELP1, FCRL6, MPST, MIF4GD, PANX1,
PTGS1, ZDHHC16, WDR12, CHFR, DHX58, CLUH, CABIN1, SERPING1, NFE2L3, ZNF618, SLC15A1, SETD5, AKAP10, GABRA3, TEAD1, MOV10L1, MX2, DTX4, CMIP, RHOBTB2, GIGYF2, PI4KA, MPHOSPH10, STXBP1, PTPRD,
HEG1, UNC13B, PKD1L1, WDR45, RPP40, RNF111, ATRAID, PKP3, CENPC, SLC14A2, CEP89, TRIM9, CPXM1, KRT6C, DHRS4, TMEM184B, USP32, SATB2, POMT2, HIF3A, TMEM145, EPCIP, TULP3, ACP6, ZC3H7A,
ABI1, ELN, ARMH1, MORF4L1, ZNF85, TMEM38B, RBL1, TECR, TPP2, PHRF1, LMNTD2, R3HDM1, ALG6, SSC5D, SFI1, FMO4, TEAD2, PDIA5, GBP4, ADPRM, CHTOP, PCM1, ZNF326, ELAVL2, B3GLCT,
GANAB, FAM50A, ITFG1, CCDC149, ZNFX1, RPP30, WDR75, TBC1D9B, AFMID, KLHDC3, SYT2, CRISPLD1, ZNF280C

Shown not to apply (1):
- FANCA : no association, IAGP PMID:21543111

Further genes annotated to more specific terms (27):
- ADAR (adenosine deaminase RNA specific)
- BAK1 (BCL2 antagonist/killer 1)
- BAX (BCL2 associated X, apoptosis regulator)
- CCL22 (C-C motif chemokine ligand 22)
- CCND3 (cyclin D3)
- CCR4 (C-C motif chemokine receptor 4)
- EFEMP2 (EGF-like fibulin extracellular matrix protein 2)
- FGF7 (fibroblast growth factor 7)
- FOS (Fos proto-oncogene, AP-1 transcription factor subunit)
- FOSL1 (FOS like 1, AP-1 transcription factor subunit)
- FOXP3 (forkhead box P3)
- H19 (H19 imprinted maternally expressed transcript)
- MGMT (O-6-methylguanine-DNA methyltransferase)
- MIR31 (microRNA 31)
- PDPN (podoplanin)
- PIK3CA (phosphatidylinositol-4,5-bisphosphate 3-kinase catalytic subunit alpha)
- SPARC (secreted protein acidic and cysteine rich)
- SPINK1 (serine peptidase inhibitor Kazal type 1)
- STK11 (serine/threonine kinase 11)
- TFF1 (trefoil factor 1)
- TFRC (transferrin receptor)
- TIMP2 (TIMP metallopeptidase inhibitor 2)
- TK1 (thymidine kinase 1)
- TMBIM6 (transmembrane BAX inhibitor motif containing 6)
- TNFRSF4 (TNF receptor superfamily member 4)
- TNFSF4 (TNF superfamily member 4)
- TSG101 (tumor susceptibility 101)

Disease: cervical cancer
A female reproductive organ cancer that is located in the cervix.
Identifier: DOID:4362
Synonyms: cancer of cervix; cancer of the cervix; cancer of the uterine cervix; cervix cancer; cervix cancers; cervix uteri cancer
Parent terms: is a uterine cancer; is a Uterine Cervical Neoplasms
Child terms with annotated genes: cervix carcinoma (45)
